Organism: Homo sapiens
Source: Gene Ontology annotations
Aspect: biological process
Further genes annotated only to more specific terms: 306
Evidence codes: EXP inferred from experiment; IBA biological aspect of ancestor; IDA direct assay; IEA electronic annotation; IGI genetic interaction; IMP mutant phenotype; ISS sequence or structural similarity; NAS non-traceable author statement; TAS traceable author statement

Genes annotated directly (329):
- AKT1: involved in, IDA PMID:19203586; IBA; IEA
- ANGPT1: involved in, IDA PMID:10218485; IDA PMID:12958144; IEA
- ANGPT4: involved in, IDA PMID:12958144; IDA PMID:15284220
- ANGPTL4: involved in, IDA PMID:10698685; IEA
- ANKLE2: involved in, IDA PMID:25259927
- ANP32B: involved in, IMP PMID:20015864
- ANXA1: involved in, TAS PMID:16130169
- ANXA4: involved in, TAS PMID:16130169
- ANXA5: involved in, TAS PMID:16130169
- API5: involved in, NAS PMID:10780674; IMP PMID:11075807; TAS PMID:9307294; IBA; 2 more
- APIP: involved in, IMP PMID:22837397; IMP PMID:24367089
- AQP1 (aquaporin 1 (Colton blood group)): involved in, IDA PMID:16565507
- ARAF: involved in, IDA PMID:19667065; IEA
- AREL1: involved in, IDA PMID:23479728; IBA
- ARF4: involved in, IDA PMID:19041174
- ARHGDIA: involved in, TAS PMID:16130169
- ARL6IP1: involved in, IDA PMID:12754298
- ARMC10: involved in, IDA PMID:12839973
- ASCL1 (achaete-scute family bHLH transcription factor 1): involved in, IMP PMID:17507989
- ASNS: involved in, IMP PMID:17409444
- ATAD3A: involved in, IMP PMID:20332122
- ATF5: involved in, IMP PMID:21212266
- AVEN: involved in, IDA PMID:10949025
- AVP: involved in, IDA PMID:18402937
- AZU1: involved in, NAS PMID:10510329
- BABAM2: involved in, IDA PMID:15465831
- BAD: involved in, IDA PMID:18402937
- BAG1: involved in, TAS PMID:8947043; IEA
- BAG3: involved in, NAS PMID:10597216; IEA
- BAG4 (BAG cochaperone 4): involved in, TAS PMID:9915703
- BARD1: involved in, IMP PMID:15265711
- BCL2: acts upstream of or within, IDA PMID:1373874; IDA PMID:15776018; IDA PMID:7650367; IDA PMID:7772249; 3 more | involved in, IDA PMID:10506221; IDA PMID:10620603; IMP (has input BAX) PMID:17289999; IDA PMID:20041405; 7 more
- BCL2A1: involved in, TAS PMID:8605321; IEA; ISS; IBA
- BCL2L1: acts upstream of or within, IDA PMID:7650367 | involved in, IDA PMID:12667443; IMP (has input BAK1; has input BAX) PMID:17289999; IDA PMID:21567405; IDA PMID:9388232; 2 more
- BCL2L10: involved in, IDA PMID:11278245; IMP PMID:27995898; IBA
- BCL2L12: involved in, IDA PMID:22262180
- BCL2L2: involved in, IMP (has input BAX) PMID:17289999; TAS PMID:9500547; IBA
- BCL3: involved in, IDA PMID:16384933; IEA
- BECN1: involved in, TAS PMID:9765397; IEA
- BFAR: acts upstream of or within, IDA PMID:10716992
- BIRC2: involved in, TAS PMID:20651737; IDA PMID:21525013; IBA
- BIRC3: involved in, TAS PMID:8552191; IBA
- BIRC5: involved in, IDA PMID:10626797; IDA PMID:10949038; IDA PMID:12773388; IDA PMID:20627126; 8 more
- BIRC6: involved in, TAS PMID:10544019; IMP PMID:15200957; IBA; IEA
- BIRC7: involved in, NAS PMID:11162435; IMP PMID:16729033; IBA
- BNIP1: involved in, TAS PMID:7954800
- BNIP2: involved in, TAS PMID:7954800
- BNIP3: involved in, TAS PMID:7954800
- BNIP3L: involved in, IDA PMID:10381623
- BRAF: involved in, IDA PMID:19667065; TAS PMID:9207797; IEA
- C8orf17 (chromosome 8 putative open reading frame 17): involved in, NAS PMID:17143515
- CAAP1: involved in, IMP (occurs in obsolete epithelial cell of alveolus of lung) PMID:21980415
- CAPN3: involved in, IMP PMID:18073330; IBA; IEA
- CARD14: involved in, IMP PMID:21302310
- CASP2: involved in, NAS PMID:11156409
- CASP7: involved in, NAS PMID:11257230
- CAT: involved in, IMP PMID:16644728; IEA
- CBL: involved in, IMP PMID:18070883; IEA
- CBX4: involved in, TAS PMID:9315667
- CCND2: involved in, IMP PMID:24130168
- CD27: involved in, IDA PMID:12324477; IEA; IBA
- CD28 (CD28 molecule): involved in, TAS PMID:8717514
- CD38: involved in, IMP PMID:17875758
- CD40LG: involved in, IDA PMID:12697681
- CD44: involved in, IMP PMID:19047049
- CD74 (CD74 molecule): involved in, IDA PMID:12782713
- CDK1: involved in, IDA PMID:11069302
- CEACAM5 (CEA cell adhesion molecule 5): involved in, IDA PMID:11448920
- CERKL: involved in, IDA PMID:19158957; IBA
- CFL1: involved in, TAS PMID:16130169
- CFLAR: involved in, TAS PMID:9217161; IEA
- CIAPIN1: involved in, IEA; ISS PMID:14970183
- CIB1: involved in, IMP PMID:19854831
- CLN3: involved in, IMP PMID:15240864; ISS; IEA
- COMP: involved in, IDA PMID:17993464
- COPS5: involved in, IMP PMID:20978819
- CRIPTO: involved in, IDA PMID:10493495
- CRYAA (crystallin alpha A): involved in, IMP PMID:14512969; IDA PMID:14752512; IBA
- CRYAB: involved in, IDA PMID:14752512; IBA; IEA
- CTNNB1: acts upstream of, TAS PMID:23164821 | involved in, IMP PMID:12154096
- CX3CL1: involved in, IMP (occurs in stromal cell of endometrium) PMID:24294368
- DAB2: involved in, IDA PMID:15734730
- DAD1: involved in, TAS PMID:8413235
- DDAH2: involved in, TAS PMID:16130169
- DDRGK1: involved in, ISS (part of response to endoplasmic reticulum stress; occurs in type B pancreatic cell); IEA
- DDX3X: involved in, IMP PMID:18846110
- DHRS2: involved in, IMP PMID:19443906
- DNAJA1: involved in, IMP PMID:14752510
- DNAJA3: involved in, IDA PMID:10411904
- DNAJC3: involved in, IMP PMID:22064321
- DSG2 (desmoglein 2): involved in, IMP PMID:38395410; IEA
- DSTYK: involved in, IMP PMID:28157540; IBA
- EBI3: involved in, NAS PMID:34045653
- EGFR: involved in, IMP PMID:18070883; IBA
- EGR3: involved in, IMP (occurs in endothelial cell of umbilical vein) PMID:18059339
- ERBB4: involved in, IMP PMID:10722704; IBA; IEA
- ERCC5: involved in, IMP PMID:16167068
- FAIM2: involved in, NAS PMID:10535980
- FANK1: involved in, IMP PMID:20978819
- FAS: involved in, TAS PMID:7510905; IBA
- FATE1: involved in, IDA PMID:12865919; IDA PMID:26567849; IBA
- FCMR: involved in, TAS PMID:9586636
- FHL2: involved in, IDA PMID:15692560
- FLNA: involved in, IMP PMID:18177638
- FLT4: involved in, IMP PMID:11532940
- FMN2: involved in, IMP PMID:23375502
- FOXE3: involved in, IMP PMID:22527307
- FOXO1: involved in, IDA PMID:10871843
- FXN: involved in, IMP PMID:16608849
- GAS6: involved in, IDA PMID:19922767; IBA; IEA
- GATA1: involved in, IMP (occurs in nucleus) PMID:17167422
- GATA6: involved in, IMP PMID:21127043
- GCLC: involved in, IDA PMID:10439045; IEA
- GDNF: involved in, TAS PMID:7830769
- GHRL: involved in, IDA PMID:15158140; IEA
- GLO1: involved in, IMP PMID:10807791; IDA PMID:11489834; TAS PMID:16130169
- GMEB1: involved in, IDA PMID:31046799
- GOLPH3: involved in, IMP PMID:24485452
- GREM1: involved in, IMP (occurs in interdigital region) PMID:10556075
- GRK5: involved in, IDA PMID:20124405
- GSK3B: acts upstream of or within, IDA PMID:14744935
- GSTP1: involved in, TAS PMID:16130169
- HAX1: involved in, IMP PMID:17008324; IEA
- HCK: involved in, IMP PMID:17535448
- HDAC1: acts upstream of, TAS PMID:10777477 | involved in, ISS; IEA
- HDAC2: involved in, ISS PMID:21093383
- HDAC3: involved in, TAS PMID:10777477
- HIGD1A: acts upstream of or within, IDA PMID:21856340 | involved in, IBA
- HIGD2A: acts upstream of or within, IDA PMID:21856340
- HIPK3: involved in, IMP PMID:14766760
- HMGA2: involved in, IDA PMID:19465398
- HMGN5: involved in, IMP PMID:20531280
- HNRNPK (heterogeneous nuclear ribonucleoprotein K): acts upstream of or within, IMP PMID:20548952
- HPN: involved in, IDA PMID:15614436
- HSP90B1: involved in, IMP PMID:10497210; IMP PMID:15192333; TAS PMID:16130169
- HSPA1A: involved in, TAS PMID:16130169; IMP (happens during positive regulation of erythrocyte differentiation; has input GATA1; occurs in nucleus) PMID:17167422
- HSPA1B: involved in, TAS PMID:16130169; IMP PMID:17167422
- HSPA5: involved in, IMP PMID:10760948; IMP PMID:12665508; TAS PMID:16130169
- HSPA9: involved in, TAS PMID:16130169
- HSPB1: involved in, TAS PMID:16130169; IBA
- HSPD1: involved in, IMP PMID:18086682
- HYPK: involved in, IDA PMID:17947297; IBA
- IER3: involved in, TAS PMID:9703517; IEA
- IFI6: involved in, IMP PMID:17823654
- IFIT3: involved in, IDA PMID:21190939
- IGF1: involved in, IMP (occurs in mammary gland; happens during lactation; has input UniProtKB:P01240; has input UniProtKB:Q5EC27; has input progesterone) PMID:11949853; IBA
- IGF1R: involved in, IDA PMID:12556535; TAS PMID:8710868
- IL10: involved in, NAS PMID:8312229; IEA
- IL15: involved in, NAS PMID:10627470
- IL15RA: involved in, NAS PMID:10627470
- IL2: involved in, TAS PMID:8476561
- IL27: involved in, NAS PMID:34045653
- IL27RA: involved in, NAS PMID:34045653
- IL2RB: acts upstream of or within, IDA PMID:7736574 | involved in, NAS PMID:10627470
- IL2RG: involved in, NAS PMID:10367898; NAS PMID:10627470
- IL31RA: involved in, NAS PMID:11877449
- IL6: involved in, IDA PMID:7595060
- IL6ST: involved in, TAS PMID:17530315; NAS PMID:34045653
- IL7: involved in, NAS PMID:10367898; ISS
- IL7R: involved in, NAS PMID:10367898
- ITCH: involved in, IMP PMID:20068034
- KIF14: involved in, IMP PMID:24784001; IEA
- KLHL20: involved in, IMP PMID:20389280
- KRT18: involved in, IDA PMID:11684708
- LACRT: involved in, IDA (occurs in corneal epithelium) PMID:26670139
- LAMTOR5: involved in, IDA PMID:12773388; IEA
- LEF1: involved in, IMP PMID:20360943
- LRP2: acts upstream of, IGI with APP (occurs in neuron) PMID:27241555
- LTF: involved in, ISS (occurs in osteoblast)
- LTK: involved in, IMP PMID:9223670
- MAGEA4: involved in, IMP PMID:22842486
- MALT1 (MALT1 paracaspase): involved in, NAS PMID:11090634; NAS PMID:11096264
- MAP4K4: involved in, IMP PMID:21196414
- MAPK8: acts upstream of or within, IDA PMID:14967141 | involved in, IDA PMID:21095239
- MAPK8IP3: involved in, IMP PMID:33022230
- MAPKAP1: involved in, NAS PMID:22500797
- MCL1: involved in, IDA PMID:20041405; IBA; IEA
- MGMT: involved in, IDA PMID:24147153
- MIEN1: involved in, IDA PMID:21068479; IBA
- MIF: involved in, IDA PMID:12782713; IEA
- MIR19A: involved in, IMP PMID:21271217
- MIR200B: involved in, IDA (occurs in cholangiocyte) PMID:16762633
- MIR21 (microRNA 21): involved in, IDA (occurs in cholangiocyte) PMID:16762633; IDA PMID:20371612; IDA PMID:21376256
- MIR221: involved in, IMP PMID:19671867; IDA PMID:20813046
- MIR222: involved in, IDA PMID:20813046
- MIR361: acts upstream of, IDA (occurs in neuron) PMID:31601077
- MIRLET7F1: involved in, ISS (occurs in mesenchymal stem cell of the bone marrow; part of cellular response to amyloid-beta)
- MLST8: involved in, NAS PMID:22500797
- MMP9: involved in, IMP PMID:22984561
- MPO (myeloperoxidase): involved in, TAS PMID:10801811
- MRE11: involved in, IMP PMID:16374507
- MT-RNR2: involved in, IDA PMID:11327724; IDA PMID:15661735; IDA PMID:15661737; IDA PMID:26990160; 1 more
- MTDH: involved in, IDA PMID:17704808; IDA PMID:24981741; IEA
- MTOR: involved in, NAS PMID:22500797
- MYCNOS: involved in, IMP PMID:24391509
- MYO18A: involved in, IDA PMID:9918798; IMP PMID:24485452; TAS PMID:9918798
- NAA35 (N-alpha-acetyltransferase 35, NatC auxiliary subunit): involved in, IMP PMID:19398576; IBA
- NAA38: involved in, IMP PMID:19398576
- NAIP: involved in, IDA PMID:11896143; TAS PMID:8552191; IEA; ISS
- NAT8B: involved in, IDA PMID:24556617
- NCKAP1L: involved in, IMP PMID:17875758
- NFKB1: involved in, TAS PMID:10811897
- NIBAN2: involved in, IMP PMID:21148485
- NKX2-5: involved in, ISS PMID:8900537
- NME2: involved in, IMP PMID:16862176
- NOL3: involved in, IMP PMID:15509781; TAS PMID:9560245; IEA
- NOTCH2: involved in, TAS PMID:12531696
- NPM1: involved in, IDA PMID:12882984; NAS PMID:16130169; IEA
- NR1H4: involved in, IDA PMID:20447400
- NTRK1: involved in, TAS PMID:22635104; IEA
- NTSR1: involved in, IMP PMID:21725197
- NUAK2: involved in, IDA PMID:15345718
- NUGGC: involved in, IMP PMID:19734146
- NUP62: involved in, IDA PMID:11755531
- NUPR1: involved in, IMP PMID:16478804; IMP PMID:30451898
- OPA1: involved in, IDA PMID:12509422
- OPN3: involved in, IMP PMID:31730232
- PAGE4: involved in, IMP PMID:21357425; IDA PMID:25374899
- PAK2: involved in, IMP (has input CASP7; has input PARP1) PMID:21555521; IDA PMID:27889207
- PAX2: involved in, IDA PMID:10980123; IMP PMID:17357786
- PAX7: involved in, TAS PMID:10871843
- PDCD10: involved in, IDA PMID:17360971
- PHB2: involved in, IMP PMID:17008324
- PIDD1: involved in, IMP (part of DNA damage response) PMID:21726810
- PIK3R1: involved in, IMP PMID:20348923; IEA
- PIM1 (Pim-1 proto-oncogene, serine/threonine kinase): involved in, IEA; IBA
- PIM2: involved in, IDA PMID:18675992; IEA; IBA
- PIM3: involved in, IMP PMID:17270021; IEA; IBA
- PKHD1: involved in, IMP (occurs in kidney tubule cell) PMID:19943112
- PLAUR: involved in, IMP PMID:22984561
- PLK1: involved in, IMP PMID:18174154
- PLK3 (polo like kinase 3): involved in, IDA PMID:19490146
- POU4F1: acts upstream of, ISS PMID:18421303 | involved in, IEA
- PPIF (peptidylprolyl isomerase F): involved in, IDA PMID:19228691
- PPT1: involved in, IDA PMID:15929065
- PRAME: involved in, IDA PMID:16179254; IEA
- PRAP1: involved in, IMP PMID:23235459; ISS
- PRDX2: involved in, TAS PMID:16130169
- PRDX3: involved in, IMP PMID:18262354; IDA PMID:21850687
- PRDX5: involved in, IMP PMID:18262354
- PRELID1: involved in, IDA PMID:21364629; IMP PMID:23931759; IEA
- PRKCI: involved in, TAS; IEA
- PRKCZ: involved in, TAS PMID:10770953; IEA
- PRKDC: involved in, IMP PMID:24485452
- PRLR: involved in, IDA PMID:10585417
- PRMT1: involved in, IDA PMID:29186683
- PROC: involved in, IMP PMID:12563316
- PROK2: involved in, IDA PMID:12604792
- PRR5: involved in, NAS PMID:22500797
- PSEN1: involved in, IDA PMID:10805794; IEA
- PSMD10: involved in, IDA PMID:16023600; IMP PMID:19729910
- PTK2: involved in, IMP PMID:15166238; IEA
- PTK2B: involved in, IMP PMID:19880522; IEA
- PTMA: involved in, IMP PMID:16478804; IBA
- RAF1: involved in, IDA PMID:19667065; IEA
- RASA1: involved in, IDA PMID:15542850
- RELA: involved in, IDA PMID:10747850; IDA PMID:23091055; IEA
- RHBDD1: involved in, IDA PMID:18953687; IMP PMID:22624035; ISS; IBA; 1 more
- RICTOR: involved in, NAS PMID:22500797
- RNF144B: involved in, IDA PMID:20300062
- RPS3A (ribosomal protein S3A): involved in, IMP PMID:9566973
- RPS6KA1: involved in, IMP PMID:11684016; IDA PMID:18402937
- RPS6KA3: involved in, IDA PMID:18402937; TAS PMID:18813292
- RPS6KB1: involved in, IMP PMID:17936702; IEA
- SEMA4D: involved in, TAS PMID:8876214
- SERPINB2: involved in, TAS PMID:7499264; IEA
- SERPINB9: involved in, IMP PMID:17237823; IMP PMID:17479112
- SFRP1: involved in, IMP PMID:11932307; IMP PMID:14581477; IMP PMID:16149051; IMP PMID:19723665
- SH3RF1: involved in, IMP PMID:21586138; IBA
- SH3RF2: involved in, IMP PMID:24130170; ISS; IBA; IEA
- SHC1: involved in, IMP PMID:20624904
- SIAH2: involved in, IMP PMID:21586138
- SIRT1: involved in, IMP PMID:16892051; IMP PMID:21775285
- SMAD5: involved in, IMP (occurs in granulosa cell) PMID:26400397
- SMAD6: involved in, IMP PMID:19047146
- SMG9: involved in, EXP PMID:20817927
- SNCA: involved in, IMP PMID:10818098
- SND1: involved in, IDA PMID:24981741
- SOCS2: involved in, TAS PMID:9266833
- SOCS3: involved in, TAS PMID:9266833
- SON: involved in, IDA PMID:10509013
- SPHK1: acts upstream of or within, IDA PMID:15623571 | involved in, TAS PMID:10947957; IMP PMID:16118219; IBA; IEA
- SPRY2: involved in, IMP PMID:18070883; IEA
- SRC: involved in, IMP PMID:19767770
- SUPV3L1: involved in, IMP PMID:17352692
- TAF9: involved in, IMP PMID:15899866
- TAF9B: involved in, IMP PMID:12837753; IMP PMID:15899866
- TAX1BP1: involved in, TAS PMID:10435631; IBA; IEA
- TBX3: involved in, IDA PMID:12032820; IEA
- TEK: involved in, TAS PMID:18366015; IEA
- TENT5B: involved in, IMP PMID:32009146
- TFAP2A: involved in, IDA PMID:20066163; IBA
- TFAP2B: acts upstream of negative effect, IDA PMID:17525748 | involved in, ISS; IBA
- TFRC: involved in, IMP (occurs in epithelial cell) PMID:23016877
- THBS1: involved in, IDA PMID:18653767
- TJP1: acts upstream of or within, IMP (occurs in brain microvascular endothelial cell) PMID:29771433
- TMBIM4: involved in, IMP PMID:17319741
- TMBIM6: involved in, IGI with BAX PMID:9660918; IEA
- TMEM14A: involved in, IMP PMID:21723035
- TMIGD1 (transmembrane and immunoglobulin domain containing 1): involved in, IMP PMID:26342724
- TNFAIP8: involved in, TAS PMID:10644768
- TNFRSF18: involved in, TAS PMID:10074428; IEA
- TNFRSF6B: involved in, NAS PMID:35604387; TAS PMID:9872321
- TNFSF14: involved in, NAS PMID:35604387
- TNFSF18: involved in, TAS PMID:10074428
- TOPORS: involved in, ISS PMID:21159800
- TP53: involved in, IGI with UniProtKB:P17208 PMID:12203124; IGI with UniProtKB:P17208 PMID:12433990; IDA PMID:16131611; IMP PMID:20124405
- TPT1 (tumor protein, translationally-controlled 1): involved in, TAS PMID:16130169
- TRIAP1: involved in, IMP PMID:23931759; IBA
- TSLP: involved in, IDA PMID:11480573
- TXNDC5: involved in, TAS PMID:16130169
- UFM1: involved in, ISS (part of response to endoplasmic reticulum stress; occurs in type B pancreatic cell); IEA
- USP40: involved in, IDA PMID:31046799
- VDAC1: involved in, IMP PMID:32047033
- VEGFA: involved in, IMP PMID:10066377; IMP PMID:11461089
- VEGFB: involved in, IDA PMID:18259607
- VHL: involved in, NAS PMID:12169691
- VTCN1: involved in, IMP PMID:15878339
- WFS1: involved in, IMP PMID:23035048
- WNK3: involved in, IMP PMID:16501604
- WNT1: involved in, IMP PMID:12154096
- WNT5A: involved in, IDA PMID:19251946
- WT1: involved in, IGI with UniProtKB:P22561 PMID:10101119; IBA
- XIAP: involved in, IDA PMID:11257230; NAS PMID:11257230; IDA (has input CASP3) PMID:11583623; IMP PMID:18049476; 3 more
- YME1L1: involved in, IMP PMID:22262461
- YWHAZ: involved in, TAS PMID:16130169
- ZFAND6: involved in, IMP PMID:21810480
- ZNF16: involved in, IDA PMID:21874239
- ZNF268: involved in, IMP PMID:23091055

Genes annotated directly: involved in, IEA (92):
PRAMEF26 PPARD EPO PRAMEF15 UNG SMAD3 PINK1 PRAMEF33 KDR PPP5C PRAMEF11 CAMP PRAMEF4 SOD2 PRAMEF2 DDIAS SOX10 EDNRB PRAMEF5 PRAMEF13 MICAL1 GCG CHD8 GNRH1 PTGS2
PRAMEF14 HIP1R ATOX1 PRAMEF8 MAPK7 PRAMEF25 HYOU1 NPY5R DAPK1 PRAMEF17 PDPK1 PRAMEF18 PRAMEF22 SLC25A27 MDM2 PDE3A PRAMEF9 TREM2 HTT CTH PIAS1 UCN PRAMEF12 MT3 DYRK3
GPI NONO JAK2 PRAMEF10 CSF1R CBS FAIM DUSP1 AGAP2 ATG5 TIMP1 SIX1 PRAMEF27 EEF2K POR IHH ADORA1 TERT PRAMEF6 SOD1 MDM4 GAS1 PRAMEF7 DDR2 PRNP
MAPK8IP1 AKR1A1 GATA4 PRAMEF19 TNF FMR1-AS1 CA3 MNAT1 SLC9A1 HNF1A ARNT2 PRAMEF20 RXFP2 STUB1 LEP UCP2 PRAMEF1

Genes annotated directly: involved in, IBA; IEA (4):
- ARHGAP10 (Rho GTPase activating protein 10)
- AXL (AXL receptor tyrosine kinase)
- BIRC8 (baculoviral IAP repeat containing 8)
- HGF (hepatocyte growth factor)

Genes annotated directly: involved in, ISS (12):
- AHI1 (Abelson helper integration site 1)
- ANG (angiogenin)
- IL4 (interleukin 4)
- KHDC3L (KH domain containing 3 like, subcortical maternal complex member)
- MYC (MYC proto-oncogene, bHLH transcription factor)
- NKX2-6 (NK2 homeobox 6)
- PDPN (podoplanin)
- PRDM9 (PR/SET domain 9)
- RNF157 (ring finger protein 157)
- SCX (scleraxis bHLH transcription factor)
- SOX9 (SRY-box transcription factor 9)
- STIL (STIL centriolar assembly protein)

Genes annotated directly: involved in, IBA (13):
- AKT2 (AKT serine/threonine kinase 2)
- AKT3 (AKT serine/threonine kinase 3)
- BAK1 (BCL2 antagonist/killer 1)
- BAX (BCL2 associated X, apoptosis regulator)
- BOK (BCL2 family apoptosis regulator BOK)
- ERBB2 (erb-b2 receptor tyrosine kinase 2)
- ERBB3 (erb-b2 receptor tyrosine kinase 3)
- HSPB2 (heat shock protein family B (small) member 2)
- HSPB6 (heat shock protein family B (small) member 6)
- PTMS (parathymosin)
- SH3RF3 (SH3 domain containing ring finger 3)
- TSC22D1 (TSC22 domain family member 1)
- UBE2Z (ubiquitin conjugating enzyme E2 Z)

Genes annotated directly: involved in, ISS; IEA (25):
- PRKAA2 (protein kinase AMP-activated catalytic subunit alpha 2)
- SIX4 (SIX homeobox 4)
- MED1 (mediator complex subunit 1)
- PLK2 (polo like kinase 2)
- HTR2B (5-hydroxytryptamine receptor 2B)
- CITED2 (Cbp/p300 interacting transactivator with ED-rich tail 2)
- DKK1 (dickkopf Wnt signaling pathway inhibitor 1)
- POU3F3 (POU class 3 homeobox 3)
- XBP1 (X-box binding protein 1)
- SHH (sonic hedgehog signaling molecule)
- FFAR4 (free fatty acid receptor 4)
- ERFE (erythroferrone)
- FSTL1 (follistatin like 1)
- RIPK1 (receptor interacting serine/threonine kinase 1)
- EVI2B (ecotropic viral integration site 2B)
- SOX8 (SRY-box transcription factor 8)
- FIGNL1 (fidgetin like 1)
- PA2G4 (proliferation-associated 2G4)
- PHIP (PHIP subunit of CUL4-Ring ligase complex)
- CLEC5A (C-type lectin domain containing 5A)
- PRKAA1 (protein kinase AMP-activated catalytic subunit alpha 1)
- CREB1 (cAMP responsive element binding protein 1)
- OSR1 (odd-skipped related transcription factor 1)
- ZNF830 (zinc finger protein 830)
- MYDGF (myeloid derived growth factor)

Complexes and other annotated entities (14):
- BCL-2 dimer: involved in, IDA PMID:9027314
- FMR1 antisense RNA 1: involved in, IEA
- FMR1 antisense RNA 1 (FMR1-AS1): involved in, IEA
- Interleukin-15 receptor-ligand complex: involved in, NAS PMID:10627470
- Interleukin-27 receptor-ligand complex: involved in, NAS PMID:34045653
- Interleukin-7 mIL7R-IL2RG receptor-ligand signalling complex: involved in, NAS PMID:10367898
- Lyric-SND1 RNA regulator complex: involved in, IDA PMID:24981741
- mTORC2 complex: involved in, NAS PMID:22500797
- PREDICTED lncRNA (TCONS_00276726): involved in, IEA
- sRNA (ENSG00000274086.1): involved in, IEA
- Survivin homodimer complex: involved in, IDA PMID:10949038
- TNFSF14-TNFRSF6B receptor-ligand complex: involved in, NAS PMID:35604387
- Vascular endothelial growth factor A complex: involved in, IMP PMID:11461089
- XIAP-CASP7 apoptosis regulatory complex: involved in, NAS PMID:11257230

GO term: negative regulation of apoptotic process
Any process that stops, prevents, or reduces the frequency, rate or extent of cell death by apoptotic process.
Identifier: GO:0043066
Synonyms: anti-apoptosis; down regulation of apoptosis; down-regulation of apoptosis; downregulation of apoptosis
Parent terms: is a regulation of apoptotic process; is a negative regulation of programmed cell death
Regulates: negatively regulates apoptotic process
Child terms with annotated genes: negative regulation of muscle cell apoptotic process (57); negative regulation of myeloid cell apoptotic process (11); negative regulation of glial cell apoptotic process (10); negative regulation of neuron apoptotic process (123); negative regulation of apoptotic process in bone marrow cell (3); negative regulation of execution phase of apoptosis (21); negative regulation of epithelial cell apoptotic process (19); negative regulation of leukocyte apoptotic process (37); negative regulation of fibroblast apoptotic process (3); negative regulation of endothelial cell apoptotic process (32); negative regulation of anoikis (18); negative regulation of mesenchymal cell apoptotic process (2); negative regulation of apoptotic signaling pathway (197)
